Neoplasm Micrometastasis
Homo sapiens, Rat Genome Database disease ontology annotations

Newly arising secondary tumors so small they are difficult to detect by physical examination or routine imaging techniques.

Identifier: DOID:9008726
Synonyms: Micrometastases; Micrometastasis; Neoplasm Micrometastase; Neoplasm Micrometastases
Parent terms: is a Neoplasm Metastasis
Evidence codes: IDA direct assay

Genes annotated directly (1):
- CYCS (cytochrome c, somatic): IDA PMID:25578497
